# Congenital Pain Insensitivity

Organism: Homo sapiens
Source: Rat Genome Database disease ontology annotations
Evidence codes: EXP inferred from experiment; IAGP association of genotype and phenotype

A syndrome characterized by indifference to PAIN despite the ability to distinguish noxious from non-noxious stimuli. Absent corneal reflexes and INTELLECTUAL DISABILITY may be associated. Familial forms with autosomal recessive and autosomal dominant patterns of inheritance have been described. (Adams et al., Principles of Neurology, 6th ed, p1343)

Genes annotated directly (14):
- NBAS (NBAS subunit of NRZ tethering complex): IAGP from ClinVar PMID:25741868
- ACTL6A (actin like 6A): IAGP from ClinVar PMID:25741868
- GJB6 (gap junction protein beta 6): IAGP from ClinVar PMID:18717672
- NTRK1 (neurotrophic receptor tyrosine kinase 1): IAGP from ClinVar PMID:10861667; IAGP from ClinVar PMID:10982191; IAGP from ClinVar PMID:12949319
- PRDM12 (PR/SET domain 12): EXP from CTD PMID:26005867; IAGP from ClinVar PMID:25741868
- EPHB4 (EPH receptor B4): IAGP from ClinVar PMID:30578106
- FLVCR1 (FLVCR choline and heme transporter 1): IAGP from ClinVar PMID:21070897; IAGP from ClinVar PMID:28492532
- EHMT1 (euchromatic histone lysine methyltransferase 1): IAGP from ClinVar; IAGP from ClinVar PMID:25741868
- EBF3 (EBF transcription factor 3): IAGP from ClinVar PMID:25741868
- CECR2 (CECR2 histone acetyl-lysine reader): IAGP from ClinVar PMID:25741868
- ACVRL1 (activin A receptor like type 1): IAGP from ClinVar PMID:10767348
- SCN9A (sodium voltage-gated channel alpha subunit 9): IAGP from ClinVar PMID:17470132; IAGP from ClinVar PMID:17576681; IAGP from ClinVar PMID:19763161; 2 more
- NGF (nerve growth factor): IAGP from ClinVar PMID:25741868
- SCN11A (sodium voltage-gated channel alpha subunit 11): EXP from CTD PMID:24036948

Genes annotated directly: IAGP from ClinVar (5):
ASXL3, EEF2, KAT6A, ZIC1, RAD54L2

Further genes annotated to more specific terms (2):
- ZFHX2 (zinc finger homeobox 2)
- PPM1D (protein phosphatase, Mg2+/Mn2+ dependent 1D)

Identifier: DOID:9008482
Synonyms: channelopathy-associated insensitivity to pain; congenital analgesia; Congenital Indifference to Pain; Congenital Insensitivity To Pain; congenital pain indifference; PAIN INSENSITIVITY
Parent terms: is a syndrome; is a peripheral nervous system disease; is a genetic disease
Child terms with annotated genes: hereditary sensory and autonomic neuropathy type 5 (2); congenital insensitivity to pain with anhidrosis (1); hereditary sensory and autonomic neuropathy type 7 (1); hereditary sensory and autonomic neuropathy type 8 (1); autosomal recessive congenital indifference to pain (1); Marsili syndrome (1); INTELLECTUAL DEVELOPMENTAL DISORDER WITH GASTROINTESTINAL DIFFICULTIES AND HIGH PAIN THRESHOLD (1)
